Relations of Homo sapiens TMEM225B in curated interaction databases, through Pathway Commons

TMEM225B interacts with YIF1A (IntAct/BioGRID) [PMID 32296183].